microRNA set: AC092620.2
Species: Homo sapiens
Database: miEAA, NPInter precursor

microRNAs (1):
hsa-mir-194-2
